Gene set: positive regulation of mitotic sister chromatid separation (GO:1901970)
Species: Caenorhabditis elegans
Database: WormEnrichr library Coexpression Predicted GO Biological Process 2018
Set type: genes predicted for the term from their co-expression with genes already linked to it

Genes (23):
ani-1, bmk-1, brc-1, cdl-1, chk-1, crn-1, ctf-4, cyk-4, dscc-1, hcp-4, hcp-6, isw-1, kle-2, lin-53, lin-54, mcm-7, pig-1, plk-1, pola-1, rad-51, rfc-3, scc-1, zen-4
